Organism: Canis lupus familiaris
Source: Gene Ontology annotations
Aspect: biological process
Evidence codes: IEA electronic annotation

Genes annotated directly (1):
- EPRS1 (glutamyl-prolyl-tRNA synthetase 1): involved in, IEA

Further genes annotated to more specific terms (3):
- ACSL5 (acyl-CoA synthetase long chain family member 5)
- THBS1 (thrombospondin 1)
- IRS2 (insulin receptor substrate 2)

GO term: regulation of long-chain fatty acid import into cell
Any process that modulates the frequency, rate or extent of long-chain fatty acid import into a cell.
Identifier: GO:0140212
Parent terms: is a regulation of fatty acid transport
Regulates: regulates long-chain fatty acid import into cell
Child terms with annotated genes: regulation of long-chain fatty acid import across plasma membrane (3); negative regulation of long-chain fatty acid import into cell (2); positive regulation of long-chain fatty acid import into cell (1)
